Synaptic term: presynaptic ribosome
Species: Homo sapiens
Database: SynGO expert annotations, shown on human orthologs
Parent terms: under presynapse

Genes annotated directly (52):
- RPLP2 (ribosomal protein lateral stalk subunit P2): PMID 16452087
- RPL38 (ribosomal protein L38): PMID 16452087
- RPL23 (ribosomal protein L23): PMID 25211037
- RPL18 (ribosomal protein L18): PMID 15020595
- RPL6 (ribosomal protein L6): PMID 16635246
- RPS12 (ribosomal protein S12): PMID 25211037
- RPL35A (ribosomal protein L35a): PMID 25211037
- RPL28 (ribosomal protein L28): PMID 25211037
- RPL36A (ribosomal protein L36a): PMID 25211037
- RPS27 (ribosomal protein S27): (Intact tissue, none of the above, Mass-spectrometry, Biochemical fractionation) PMID 23071613
- RPS15A (ribosomal protein S15a): PMID 25211037
- RPL37 (ribosomal protein L37): PMID 16452087
- RPL15 (ribosomal protein L15): PMID 25211037
- RPLP0 (ribosomal protein lateral stalk subunit P0): PMID 14532281
- RPL14 (ribosomal protein L14): PMID 25211037
- RPS27A (ribosomal protein S27a): PMID 25211037
- RPS13 (ribosomal protein S13): PMID 15020595
- RPL7 (ribosomal protein L7): PMID 16452087
- RPL9 (ribosomal protein L9): PMID 16452087
- RPL34 (ribosomal protein L34): PMID 25211037
- RPL5 (ribosomal protein L5): PMID 16635246
- RPS5 (ribosomal protein S5): PMID 25211037
- RPL8 (ribosomal protein L8): PMID 16452087
- RPL35 (ribosomal protein L35): PMID 25211037
- RPL22 (ribosomal protein L22): (Intact tissue, Genetic transformation, Electron Microscopy, Wide-field fluorescence) PMID 27321671
- RPS10 (ribosomal protein S10): PMID 25211037
- RPL26 (ribosomal protein L26): PMID 25211037
- RPL32 (ribosomal protein L32): PMID 25211037
- RPS16 (ribosomal protein S16): PMID 25211037
- RPL7A (ribosomal protein L7a): PMID 16452087
- RPS28 (ribosomal protein S28): PMID 25211037
- RPL36 (ribosomal protein L36): PMID 16452087
- UBA52 (ubiquitin A-52 residue ribosomal protein fusion product 1): PMID 16452087
- RPL17 (ribosomal protein L17): PMID 25211037
- RPS6 (ribosomal protein S6): (Intact tissue, Antibody, Super resolution) PMID 27764673
- RPL23A (ribosomal protein L23a): PMID 25211037
- RPL29 (ribosomal protein L29): PMID 16452087
- RPL10 (ribosomal protein L10): PMID 16452087
- RPL13A (ribosomal protein L13a): PMID 25211037
- RPS24 (ribosomal protein S24): PMID 25211037
- RPL10A (ribosomal protein L10a): PMID 16452087
- RPL4 (ribosomal protein L4): PMID 16452087
- RPS26 (ribosomal protein S26): PMID 25211037
- RPL24 (ribosomal protein L24): PMID 16452087
- RPL11 (ribosomal protein L11): PMID 15020595
- RPL37A (ribosomal protein L37a): PMID 25211037
- RPS14 (ribosomal protein S14): PMID 25211037
- RPS11 (ribosomal protein S11): PMID 25211037
- RPL13 (ribosomal protein L13): PMID 25211037
- RPL27 (ribosomal protein L27): PMID 25211037
- RPL27A (ribosomal protein L27a): PMID 25211037
- RPL12 (ribosomal protein L12): PMID 25211037
